Gene set: PMC10904539__F2
Species: Homo sapiens
Database: Harmonizome dataset PFOCR Pathway Figure Associations 2024
Description: AhR in tumor energy metabolism (Pathway Figure Optical Character Recognition, )
Study: PMC10904539
Link: https://pfocr.wikipathways.org/figures/PMC10904539__F2.html
Set type: pathway
Association: protein-pathway associations extracted from figures in published literature
Measurement: association by literature curation

Genes (7):
ABR, AHR, AR, ARNT, GAPDH, HK2, SUV39H1
